Organism: Homo sapiens
Source: ChEA3 tissue library, other lower GI
Content: genes co-expressed with the factor in samples of this tissue

Co-expressed genes (300):
ZNF354C, CEP85L, HECTD2, EFCAB7, SMARCAD1, ALG10B, MATR3, BCLAF1, TRIM33, ZNF510, ASB4, TMEM106B, CDH12P2, ZFYVE16, G2E3, PCNX4, MIB1, OXR1, WDR35, CCDC14, PRKD3, TIA1, ZNF107, PABPC4L, CHML,
ZNF441, ZNF84, TAS2R14, ZNF37BP, PTAR1, XPO1, CPSF6, ATRX, GPR180, TAS2R20, DZIP3, POT1, SUV39H2, RFX3, ZNF300, SMC6, TOP2B, HAUS6, TASOR, ZMYM2, SMAD5, DPY19L2P1, ICE2, ZFP28, TRIM23,
GGNBP1, SFPQ, PTPN4, ZNF680, CBR4, PPM1L, CASD1, IFT80, ATF2, THOC1, ZNF736, CARF, ZNF780B, RBM26, MTX3, DMTF1, KATNAL1, ZFP1, ZDHHC17, RUFY2, PDE6C, ZNF248, GPR137C, KLHL7, GNPDA2,
ZNF117, RBAK, CRYZP1, AKAP11, ZNF254, KANSL1L, TIGD7, HACE1, SOHLH2, LECT2, ZBED8, ADAM22, ZNF260, SENP6, ZBTB33, ZNF678, OR11A1, ZNF638, DDX17, EPM2AIP1, PPIP5K2, PTBP2, SMAD4, PCDHB12, AACSP1,
CHIC1, ZNF443, FAM13B, FRS2, MICU3, DGKH, NEDD1, MANEA, ZNF184, ZNF17, SLC39A10, GPBP1, CLK4, CLOCK, ETAA1, SP3, SF3B1, XPO4, ZNF25, ZMYM1, ZNF624, PUS7L, RCBTB2, IPO11, AL596220.1,
ZBTB41, AC007000.10, USP37, SMARCA5, INTS2, DCAF17, MARCHF7, ABCA11P, MSL2, SP4, UBE3A, POLI, WDR5B, ZNF146, N4BP2L2, DHX36, AP000866.1, ANGEL2, DCAF16, HLTF, PFN1P2, ZBTB11, FBXO11, CLHC1, PYGO1,
FZD3, PCM1, BMI1, ZBTB44, UBA6, EIF4E, BNIP3P26, FAM120C, ERGIC2, MRE11, GPR85, RNF138, MAP4K5, TUBE1, SLC25A36, TMED8, TRPC1, MBTD1, ZPBP2, SCAF11, GLYAT, MFN1, ZNF37A, RP1-290F12.3, AEBP2,
MAP4K3, ZNF594, GEN1, FUBP1, PIGN, DDX6, MON2, TEX35, KLHL9, FIGNL1, SOCS4, E2F5, NUP58, ZFP62, RP11-210N13.1, SLC25A40, SNX14, CCNJ, NUFIP2, GYPE, ELMOD2, RANBP6, LTN1, SPATA6, FKTN,
RANBP2, G3BP1, MRPL42, WDR36, NKTR, TUT4, ZNF286A, MAP3K7, SYNCRIP, ZBTB1, B3GALNT1, TCF12, GOPC, TRNT1, CCNT1, ZNF721, RBBP9, QKI, RP3-382I10.7, INTS6L, ZNF112, RC3H1, NFYB, RP11-29O13.1, NCBP1,
ZNF207, APPBP2, SPIN1, LATS1, OSBPL8, PHF6, ZNF420, MYSM1, RUFY3, ZBTB26, PLEKHA8, NHLRC2, RPRD1A, ZKSCAN1, YTHDC2, TOGARAM1, INSL4, TENT2, GULP1, SRSF10, MINDY3, FBXO3, APLF, IMPACT, PAN3,
PHC3, NUDT13, PHTF1, ZYG11B, MSANTD2, FANCM, SLC30A6, HP1BP3, SCFD1, NFYA, ERI1, NSD3, RP11-526D8.11, ZNF644, RB1, MIOS, TAF1A, TMEM123, ZNF12, ZNF41, RP11-192M23.1, PIAS2, NUP54, PAPOLA, CENPI,
RP11-219A15.1, APPL1, CGGBP1, LONRF1, C18orf54, ZNF24, TRAPPC13, MFAP3, RSPRY1, QSER1, GXYLT1, PARPBP, TMEM184C, GCSAML, CDC27, CEP120, HCFC2, CMTM6, INPP5F, MEX3C, GABPA, SLC35A5, ZNF195, CBFB, TRUB1

Transcription factor: ZNF709 (zinc finger protein 709)
